Relations of Homo sapiens ZACN in curated interaction databases, through Pathway Commons

ZACN interacts with ABCA3 (BioGRID) [PMID 26186194]; ADGRE5 (BioGRID) [PMID 33961781]; ADGRG1 (BioGRID) [PMID 33961781]; ALG6 (BioGRID) [PMID 26186194]; ALG9 (IntAct/BioGRID) [PMID 26186194, 28514442, 33961781]; AMIGO1 (IntAct/BioGRID) [PMID 26186194, 28514442]; ATP11C (IntAct/BioGRID) [PMID 26186194, 28514442, 33961781]; ATP6AP2 (BioGRID) [PMID 33961781]; BRI3BP (BioGRID) [PMID 26186194, 33961781]; C1GALT1C1 (BioGRID) [PMID 26186194]; C1QL1 (IntAct/BioGRID) [PMID 26186194, 28514442, 33961781]; C1QL4 (BioGRID) [PMID 33961781]; CCPG1 (IntAct/BioGRID) [PMID 26186194, 28514442, 33961781]; CIB1 (BioGRID) [PMID 33961781]; CLCC1 (BioGRID) [PMID 26186194]; COA1 (IntAct/BioGRID) [PMID 26186194, 28514442, 33961781]; CYB5R1 (BioGRID) [PMID 26186194]; DAD1 (BioGRID) [PMID 33961781]; DDX39A (BioGRID) [PMID 32393512]; DGCR2 (BioGRID) [PMID 26186194]; DIPK1A (IntAct/BioGRID) [PMID 26186194, 28514442, 33961781]; DIPK2A (BioGRID) [PMID 33961781]; DNAJB9 (IntAct/BioGRID) [PMID 26186194, 28514442, 33961781]; DPY19L4 (IntAct/BioGRID) [PMID 26186194, 28514442, 33961781]; EDA (IntAct/BioGRID) [PMID 26186194, 28514442, 33961781].
ZACN interacts with EDEM1 (IntAct/BioGRID) [PMID 26186194, 28514442, 33961781]; EMC1 (IntAct/BioGRID) [PMID 26186194, 28514442, 33961781]; EMC7 (BioGRID) [PMID 33961781]; ERMP1 (BioGRID) [PMID 26186194, 33961781]; EXTL3 (BioGRID) [PMID 26186194]; FAM234B (BioGRID) [PMID 26186194, 33961781]; FAM241A (IntAct/BioGRID) [PMID 26186194, 28514442, 33961781]; FAM241B (IntAct/BioGRID) [PMID 26186194, 28514442]; FAM8A1 (BioGRID) [PMID 26186194]; FLVCR1 (BioGRID) [PMID 26186194, 33961781]; FZD2 (BioGRID) [PMID 26186194, 33961781]; FZD7 (IntAct/BioGRID) [PMID 28514442]; GJA1 (IntAct/BioGRID) [PMID 26186194, 28514442, 33961781]; GJB2 (BioGRID) [PMID 33961781]; GJC1 (IntAct/BioGRID) [PMID 26186194, 28514442]; GLB1L2 (BioGRID) [PMID 26186194]; GP1BB (IntAct/BioGRID) [PMID 26186194, 28514442, 33961781]; GPAA1 (IntAct/BioGRID) [PMID 26186194, 28514442, 33961781]; GPC6 (BioGRID) [PMID 26186194]; GPX8 (BioGRID) [PMID 33961781]; GRAMD1A (IntAct/BioGRID) [PMID 26186194, 28514442]; HLA-A (IntAct/BioGRID) [PMID 26186194, 28514442]; HLA-DRA (BioGRID) [PMID 33961781]; HLA-F (BioGRID) [PMID 33961781]; HNRNPH1 (BioGRID) [PMID 26760575].
ZACN interacts with ITGA2 (IntAct/BioGRID) [PMID 26186194, 28514442, 33961781]; KIAA2013 (IntAct/BioGRID) [PMID 26186194, 28514442, 33961781]; LMAN2L (BioGRID) [PMID 33961781]; LMBR1 (IntAct/BioGRID) [PMID 26186194, 28514442]; LMF2 (BioGRID) [PMID 26186194]; LRRC8A (BioGRID) [PMID 26186194]; LRRC8C (IntAct/BioGRID) [PMID 26186194, 28514442, 33961781]; MFAP3 (IntAct/BioGRID) [PMID 26186194, 28514442, 33961781]; MFSD8 (IntAct/BioGRID) [PMID 26186194, 28514442, 33961781]; MOSPD2 (IntAct/BioGRID) [PMID 26186194, 28514442, 33961781]; MR1 (IntAct/BioGRID) [PMID 26186194, 28514442, 33961781]; NEMP1 (BioGRID) [PMID 33961781]; NTSR1 (BioGRID) [PMID 33961781]; PACC1 (BioGRID) [PMID 26186194]; PLPPR3 (IntAct/BioGRID) [PMID 28514442]; POMT1 (IntAct/BioGRID) [PMID 26186194, 28514442]; PTPN1 (BioGRID) [PMID 26186194]; QKI (BioGRID) [PMID 26186194]; RANBP2 (BioGRID) [PMID 26186194]; RDH11 (BioGRID) [PMID 26186194]; RFT1 (BioGRID) [PMID 26186194]; RNF130 (BioGRID) [PMID 26186194]; SCAMP2 (BioGRID) [PMID 33961781]; SEC11A (BioGRID) [PMID 33961781]; SGCB (BioGRID) [PMID 26186194, 33961781].
ZACN interacts with SIDT2 (BioGRID) [PMID 33961781]; SLC12A2 (BioGRID) [PMID 26186194]; SLC41A3 (IntAct/BioGRID) [PMID 26186194, 28514442, 33961781]; SLC43A1 (IntAct/BioGRID) [PMID 26186194, 28514442, 33961781]; SLC47A1 (IntAct/BioGRID) [PMID 26186194, 28514442, 33961781]; SLC5A3 (BioGRID) [PMID 26186194]; SOAT1 (BioGRID) [PMID 26186194]; SRC (BioGRID) [PMID 33961781]; SUN1 (IntAct/BioGRID) [PMID 26186194, 28514442, 33961781]; TMEM106C (BioGRID) [PMID 33961781]; TMEM186 (BioGRID) [PMID 33961781]; TMEM214 (IntAct/BioGRID) [PMID 26186194, 28514442, 33961781]; TMEM219 (IntAct/BioGRID) [PMID 26186194, 28514442]; TMEM39A (IntAct/BioGRID) [PMID 26186194, 28514442]; TMTC3 (IntAct/BioGRID) [PMID 26186194, 28514442, 33961781]; TMX3 (BioGRID) [PMID 33961781]; TMX4 (IntAct/BioGRID) [PMID 26186194, 28514442, 33961781]; TRPM7 (IntAct/BioGRID) [PMID 26186194, 28514442, 33961781]; TTC17 (IntAct/BioGRID) [PMID 28514442]; UNC93B1 (BioGRID) [PMID 33961781].